Organism: Homo sapiens
Source: ChEA3, ARCHS4 co-expression library
Content: the 300 genes whose expression follows the factor's most closely across public RNA-seq samples

Co-expressed genes (300):
HAND2, DBH, TLX2, SLC6A2, PRRT4, RGS5, SHD, CHRNA3, PHOX2B, RET, INSM2, MYCN, KIF26A, DOK4, UNC5B, MARCHF11, TWIST1, RTL1, EML5, ALK, UNC5C, FAM222A, GFRA2, GATA2, PRPH,
DDX1, STRA6, DQX1, INSRR, CHRNB2, SLC10A4, CEP44, SLIT3, CACNG4, MAB21L2, FEV, KLHL13, CYB561, RIMS4, HMX1, GAL, CYGB, RCOR2, CBX2, HAND1, CDH24, GPRIN1, FAM163A, SORCS1, FSCN1,
DCAF7, PCOLCE, BEGAIN, TMPRSS15, ICA1, MAB21L1, PRCD, NT5DC2, PRSS12, NSG2, RGS4, KIF21A, DDC, CACNA2D2, ARVCF, TBX3, KCNH2, CNTFR, ZNF704, CRACD, NBAS, KIF26B, GRK3, ADAM22, SAMD11,
RABL6, VGF, SARM1, DNASE1L2, FAM167A, ARHGDIA, TLCD3B, PODXL2, H1-10, E2F1, CELF3, PIRT, CBX1, FZR1, PLEKHA6, ANKRD13B, HOXD9, STAC, ALYREF, RTL5, AMH, PHF21B, IGFBPL1, CBX8, WFIKKN1,
TMEM229A, TUB, CCT3, TIGD5, L1CAM, SLC18A1, EEF1A2, ERGIC3, EMILIN1, FOXM1, MSLNL, MAZ, FSD1, SAMD1, TMEM108, SMARCA4, PRCC, XKR7, STMN3, TOMM20, LRFN4, ELAVL4, ANTXR1, UBQLN4, ISL1,
DMPK, GLCCI1, UBE2S, SLC18A3, RECQL4, MANEAL, RIMBP2, LRATD1, MXRA7, NTRK1, ADAMTS9, ADAMTS19, RIMS3, RALGDS, ZNF853, MTA1, SOX12, ADGRL2, PYCR1, TENM4, UNC5A, TMOD1, DUS1L, ZNF629, MDK,
KIAA1549, MEIS2, MAP3K12, INTS1, KAZALD1, MEX3A, PTMS, KDM1A, MCRIP1, ZNF512, DCHS1, DPYSL4, B4GALNT4, FOXK2, CENPV, PIK3R2, TH, NRBP1, SHOX2, DOC2B, ZNF358, TMEM132A, PRIMA1, NMNAT2, MTCL3,
ZNF664, TTC8, SMARCD1, ILF3, YBX1, ACP4, CYP26B1, SCARF2, TCF3, HOXC4, DBN1, OR6L2P, PCBP4, UBE2O, HDGF, WIZ, RAC3, LHFPL4, ABCA3, GPSM1, VARS1, REC8, MACROH2A2, RAB26, RBFOX2,
RNF150, OGDHL, HRH3, RNF225, IGLON5, ARHGAP36, FAM163B, PLCG1, GNAS, GNG4, TTBK1, CELSR3, ADGRL1, APH1A, CHRNB4, PYGO2, GTF2I, CHRNA5, TBKBP1, DHX40, CHGA, HR, SLFNL1, IQGAP3, P2RY11,
GRIK5, TTC9B, KPNB1, PCBP3, CCAR2, PLPPR5, SRRM3, CHD4, ISOC1, HOXD8, MARCKSL1, SART1, PPM1G, SAPCD2, PTOV1, RPL4, SSRP1, CACTIN, SLC8A3, CEP131, TCAF1, IGSF3, H3C15, H3C14, LRP3,
TMEM198, GOLGA2P7, PAQR4, CSNK1D, FTSJ3, PANK3, TNPO2, RBMS3, PLXNA4, PDAP1, ZBTB12, MBD3, IGSF9B, LONP1, HNRNPA0, SEZ6L2, JMJD8, MGAT5B, USP5, ATP1A3, TBC1D16, HOXD3, NLGN2, GPR173, SF3B2,
GATA3, ADAMTS7, BTBD2, ENTREP3, GPS1, TBCD, KIFC1, CDK5R2, DVL3, TUBB, CBX3, RBP1, KCNQ2, H2AC21, MMP24, NONO, POLR3D, EBF4, FBXO8, MRPL12, CERK, HAGHL, SCAMP5, ZNF423, ELAVL3

Transcription factor: PHOX2A (paired like homeobox 2A)
